bub-3
Caenorhabditis elegans, WormEnrichr library PPI Hubs BioGRID 2018

Set type: interaction partners of the named gene

Genes (12):
- rpl-9 (Large ribosomal subunit protein uL6)
- E02D9.1 (K Homology domain-containing protein)
- R02F11.1 (CC domain-containing protein)
- K12H4.7 (Putative serine protease K12H4.7)
- madf-2 (MADF domain-containing protein)
- Y53C10A.6 (uncharacterized protein)
- san-1 (BUB1 N-terminal domain-containing protein)
- melo-1 (Periphilin-1 C-terminal domain-containing protein;RRM domain-containing protein)
- npp-10 (Nuclear pore complex protein Nup98)
- znf-207 (BED-type domain-containing protein)
- F10G7.9 (C3H1-type domain-containing protein)
- bub-1 (Mitotic checkpoint serine/threonine-protein kinase bub-1)
